Organism: Homo sapiens
Source: Enrichr library Rare Diseases GeneRIF Gene Lists
Set type: genes associated with a disease
Resource: https://www.ncbi.nlm.nih.gov/gene/about-generif

Genes (47):
MSH6, TP53, PDGFRB, MDM2, GNRHR, MYOCD, MSH2, MLH1, ZC3H7B, CYP19A1, EZHIP, NACC1, TERT, IFITM1, BMI1, SUZ12, PHF1, EZH2, MIR194-1, MCAM, FOXL2, JAZF1, BCOR, GPNMB, MED12,
CCND1, CD82, ESR1, MME, SMARCA4, PDGFRA, CTNNB1, CCND2, RPS6, YWHAE, KIT, MTOR, MEAF6, NAV2, MUC1, WT1, MALAT1, MBTD1, STAT5A, SRC, ATF2, PMS2

Gene list: Endometrial stromal sarcoma
